# ADULT syndrome

Organism: Homo sapiens
Source: Alliance of Genome Resources disease annotations
Evidence codes: IAGP association of genotype and phenotype

A syndrome that is characterized by light pigmentation with excessive freckling, sparse hair involving the scalp and axilla, lacrimal duct stenosis or atresia, onychodysplasia, hypodontia or early loss of permanent teeth, athelia or hypoplastic nipples, and breast hypoplasia, has material basis in heterozygous mutation in the TP63 gene on chromosome 3q28.

Associated genes (1):
- TP63 (tumor protein p63): implicated, IAGP

Identifier: DOID:0050601
Synonyms: acro-dermato-ungual-lacrimal-tooth syndrome; pigment anomaly ectrodactyly hypodontia; propping Zerres syndrome
Parent terms: is a tooth agenesis; is a autosomal dominant disease; is a pigmentation disease; is a lacrimal duct obstruction; is a ectodermal dysplasia; is a Malformed Nails; is a Congenital Limb Deformities
